Organism: Macaca mulatta
Source: Gene Ontology annotations
Aspect: biological process
Evidence codes: IBA biological aspect of ancestor; IEA electronic annotation

Genes annotated directly (4):
- GSG1L (GSG1 like): involved in, IBA
- SHISA6 (shisa family member 6): involved in, IBA
- SHISA8 (shisa family member 8): involved in, IBA
- SHISA9 (shisa family member 9): involved in, IBA; IEA

Genes annotated directly: involved in, IEA (6):
GRIK2, RAB3A, SLC4A10, SLC8A2, SYP, CLN3

GO term: regulation of short-term neuronal synaptic plasticity
A process that modulates short-term neuronal synaptic plasticity, the ability of neuronal synapses to change in the short-term as circumstances require. Short-term neuronal synaptic plasticity generally involves increasing or decreasing synaptic sensitivity.
Identifier: GO:0048172
Parent terms: is a regulation of neuronal synaptic plasticity
